Gene list: Fragile X syndrome
Species: Homo sapiens
Database: Enrichr library Rare Diseases GeneRIF ARCHS4 Predictions
Set type: genes associated with a disease
Resource: https://www.ncbi.nlm.nih.gov/gene/about-generif

Genes (200):
ABCA2, ABR, ACAP3, ADAM11, ADAM22, ADCY1, ADGRB2, ADGRL1, AGAP1, AGAP3, AK5, AP2B1, APLP1, APP, ARF3, ARHGAP33, ARHGAP35, ARHGEF25, ARNT2, ASPNAT, ATN1, ATP1A3, ATP2B2, ATP2B3, ATXN7L3,
B3GAT1, B4GALNT4, BRSK1, BSN, CA11, CACNG7, CADM3, CADM4, CALM3, CAMK2A, CAMKK2, CASKIN1, CDC42BPB, CELSR2, CEND1, CHN1, CIT, CLIP2, CLIP3, CLSTN3, CNTNAP1, CPLX1, CPLX2, DAB2IP, DCTN1,
DIRAS1, DIRAS2, DLG4, DLGAP1, DLGAP3, DNAJC6, DNM1, DOCK3, DYNC1H1, DYNLL2, ENC1, EPB41L1, FAIM2, FAM131B, FAM163B, FAM168A, FAM168B, FBXL16, FBXL19, FBXO41, GABBR1, GABRD, GALNT17, GAS7, GDI1,
GIT1, GNAO1, GNB1, GNL1, GPRC5B, GRIN1, HCN2, HECTD4, HPCAL4, HUWE1, IDS, ILF3, JPH3, KCNA2, KCNC1, KCNC3, KCNJ4, KCNJ9, KCNQ2, KCTD2, KHSRP, KIF1A, KIF1B, KIF3C, KIF5A,
KLC2, LGI3, LMTK3, LYNX1, MAP1A, MAP3K10, MAP4, MAPK8IP1, MAPK8IP2, MAPK8IP3, MAPRE3, MEGF8, MGAT5B, MPRIP, MTCL2, MTSS2, MTURN, NAPB, NCDN, NCS1, NDRG4, NGEF, NLGN2, NPTX1, NPTXR,
NRXN2, NYAP1, OLFM1, PACSIN1, PAFAH1B1, PCDHGC5, PDZD4, PHYHIP, PI4KA, PIP5K1C, PKD1, PLCG1, PNMA8B, PPFIA3, PPFIA4, PPP2R2C, PPP3R1, PRKAR1B, PRPF8, PRRC2A, PRRC2B, PRRT2, PSD, PTPRS, RAB3A,
RAB6B, RIMS3, RIMS4, RP5-1187M17.10, RPH3A, SBF1, SCAMP5, SCRN1, SEPTIN3, SEPTIN5, SKI, SLC12A5, SLC17A7, SLC1A2, SLC22A17, SLC25A23, SLC6A17, SLC8A2, SNAP25, SNAP91, SNCB, SNPH, SPTAN1, SPTBN2, SPTBN4,
SREBF2, STMN3, STX1B, STXBP1, SULT4A1, SV2A, SYN1, SYN2, SYNGAP1, SYNGR1, SYP, SYT1, SYT11, TAOK2, THRA, TMEM151B, TNPO2, TPPP, TUBB4A, UNC13A, UNC5A, VSNL1, YWHAG, YWHAH, ZC3H7B
